Organism: Aspergillus nidulans FGSC A4
Source: Gene Ontology annotations
Aspect: molecular function
Evidence codes: IBA biological aspect of ancestor; IEA electronic annotation

Genes annotated directly (1):
- ANIA_04889 (THUMP domain-containing protein): enables, IBA; IEA

GO term: protein-tRNA adaptor activity
The binding activity of a protein that brings together another protein and a tRNA, permitting those molecules to function in a coordinated way.
Identifier: GO:0180014
Parent terms: is a protein-RNA adaptor activity
